# calcium-dependent phospholipid binding (GO:0005544)

Organism: Drosophila melanogaster
Source: FlyEnrichr library GO Molecular Function 2018
Set type: genes annotated to a Gene Ontology molecular function

Genes (12):
Rph AnxB10 Syt4 AnxB11 Esyt2 AnxB9 Syt12 Sytalpha Sytbeta Syt7 Syt1 PsGEF
